Organism: Rattus norvegicus
Source: Rat Genome Database disease ontology annotations
Evidence codes: ISO sequence orthology

Genes annotated directly (2):
- Axl (Axl receptor tyrosine kinase): ISO from CTD PMID:25551830
- Nf1 (neurofibromin 1): ISO from ClinVar PMID:10712197; ISO PMID:17335073

Disease: plexiform neurofibroma
A type of neurofibroma manifesting as a diffuse overgrowth of subcutaneous tissue, usually involving the face, scalp, neck, and chest but occasionally occurring in the abdomen or pelvis. The tumors tend to progress, and may extend along nerve roots to eventually involve the spinal roots and spinal cord. This process is almost always a manifestation of NEUROFIBROMATOSIS 1. (From Adams et al., Principles of Neurology, 6th ed, p1016; J Pediatr 1997 Nov;131(5):678-82)
Identifier: DOID:5151
Synonyms: Elephantiasis Neuromatosis; Pachydermatocele; Plexiform Neurofibromas; Plexiform Neuroma; Plexiform Neuromas; Tumor Royale
Parent terms: is a neurofibroma
